XANOMELINE
Homo sapiens, DSigDB

Evidence: PubChem bioassay activity

Targets (10):
- HTR1A (5-hydroxytryptamine receptor 1A)
- HTR1B (5-hydroxytryptamine receptor 1B)
- HTR1D (5-hydroxytryptamine receptor 1D)
- HTR1E (5-hydroxytryptamine receptor 1E)
- HTR1F (5-hydroxytryptamine receptor 1F)
- HTR2A (5-hydroxytryptamine receptor 2A)
- HTR2B (5-hydroxytryptamine receptor 2B)
- HTR2C (5-hydroxytryptamine receptor 2C)
- HTR6 (5-hydroxytryptamine receptor 6)
- HTR7 (5-hydroxytryptamine receptor 7)
